Set: mitochondrial outer membrane permeabilization involved in programmed cell death
Species: Homo sapiens
Database: Harmonizome dataset GO Biological Process Annotations
Description: The process by which the mitochondrial outer membrane becomes permeable to the passing of proteins and other molecules from the intermembrane space to the cytosol as part of a programmed cell death process. (Gene Ontology, GO_1902686)
Link: http://amigo.geneontology.org/amigo/term/GO:1902686
Set type: biological process
Association: gene-biological process associations from curated gene annotations
Measurement: association by literature curation

Genes (10):
ATF2, BCL2L11, BID, BLOC1S2, BNIP3, BNIP3L, EYA2, RHOT1, RHOT2, RTL10
